Organism: Homo sapiens
Source: miEAA, miRTarBase mature

microRNAs (32):
hsa-miR-129-1-3p hsa-miR-129-2-3p hsa-miR-1321 hsa-miR-3165 hsa-miR-3179 hsa-miR-3197 hsa-miR-3689d hsa-miR-4270 hsa-miR-4271 hsa-miR-4434 hsa-miR-4441 hsa-miR-4516 hsa-miR-4531 hsa-miR-4716-3p hsa-miR-4725-3p hsa-miR-4739 hsa-miR-4756-5p hsa-miR-513a-5p hsa-miR-5703 hsa-miR-625-5p hsa-miR-6754-5p hsa-miR-6780b-5p hsa-miR-6794-5p hsa-miR-6799-5p hsa-miR-6851-5p
hsa-miR-6864-5p hsa-miR-6880-5p hsa-miR-7515 hsa-miR-7706 hsa-miR-7854-3p hsa-miR-8071 hsa-miR-98-5p

microRNA set: DUSP9
